# COPI vesicle coat

Organism: Candida tropicalis MYA-3404
Source: Gene Ontology annotations
Aspect: cellular component
Evidence codes: IEA electronic annotation

One of two multimeric complexes that forms a membrane vesicle coat. The mammalian COPI subunits are called alpha-, beta-, beta'-, gamma-, delta-, epsilon- and zeta-COP. Vesicles with COPI coats are found associated with Golgi membranes at steady state.

Genes annotated directly: part of, IEA (4):
SEC26, CTRG_05230, SEC21, CTRG_02141

Identifier: GO:0030126
Synonyms: coatomer
Parent terms: is a vesicle coat; part of Golgi apparatus; part of COPI-coated vesicle membrane
